TRANILAST
Homo sapiens, Probes & Drugs

Targets (34):
- ABCB11 (ATP binding cassette subfamily B member 11): cellular pActivity 4.38
- ABCC4 (ATP binding cassette subfamily C member 4 (PEL blood group)): cellular pActivity 6.0
- ADRA1A (adrenoceptor alpha 1A): biochemical pActivity 4.75
- ALDH1A1 (aldehyde dehydrogenase 1 family member A1): biochemical pActivity 4.4
- ALOX12 (arachidonate 12-lipoxygenase, 12S type): biochemical pActivity 5.15
- APEX1 (apurinic/apyrimidinic endodeoxyribonuclease 1): biochemical pActivity 4.4
- CHRM1 (cholinergic receptor muscarinic 1): biochemical pActivity 6.9
- CYP3A4 (cytochrome P450 family 3 subfamily A member 4): biochemical pActivity 5.0
- HIF1A (hypoxia inducible factor 1 subunit alpha): biochemical pActivity 5.1
- HPGD (15-hydroxyprostaglandin dehydrogenase): biochemical pActivity 4.85
- HPGDS (hematopoietic prostaglandin D synthase): inhibitor; biochemical pActivity 4.94
- HRH1 (histamine receptor H1): antagonist
- KDM4E (lysine demethylase 4E): biochemical pActivity 4.45
- KMT2A (lysine methyltransferase 2A): biochemical pActivity 4.65
- MAPK1 (mitogen-activated protein kinase 1): biochemical pActivity 5.45
- MEN1 (menin 1): biochemical pActivity 5.25
- NFKB1 (nuclear factor kappa B subunit 1): biochemical pActivity 4.55
- NLRP3 (NLR family pyrin domain containing 3): cellular pActivity 4.6
- NPC1 (NPC intracellular cholesterol transporter 1): biochemical pActivity 6.99
- NPSR1 (neuropeptide S receptor 1): biochemical pActivity 4.9
- PDE3A (phosphodiesterase 3A): biochemical pActivity 4.62
- PDE4D (phosphodiesterase 4D): biochemical pActivity 4.68
- PHKA2 (phosphorylase kinase regulatory subunit alpha 2): biochemical pActivity 4.9
- PKM (pyruvate kinase M1/2): biochemical pActivity 4.7
- PMP22 (peripheral myelin protein 22): biochemical pActivity 5.12
- PTGS1 (prostaglandin-endoperoxide synthase 1): biochemical pActivity 5.13
- PTGS2 (prostaglandin-endoperoxide synthase 2): biochemical pActivity 4.54
- PTPN11 (protein tyrosine phosphatase non-receptor type 11): biochemical pActivity 5.3
- RAB9A (RAB9A, member RAS oncogene family): biochemical pActivity 7.0
- RORC (RAR related orphan receptor C): biochemical pActivity 5.58
- STS (steroid sulfatase): inhibitor
- THPO (thrombopoietin): biochemical pActivity 5.0
- TP53 (tumor protein p53): biochemical pActivity 4.95
- TRPV2 (transient receptor potential cation channel subfamily V member 2): inhibitor; biochemical pActivity 4.5
